acetylcholine receptor activity
Danio rerio, Gene Ontology annotations

Combining with an acetylcholine receptor ligand and transmitting the signal from one side of the membrane to the other to initiate a change in cell activity.

Identifier: GO:0015464
Parent terms: is a transmembrane signaling receptor activity; is a postsynaptic neurotransmitter receptor activity
Child terms with annotated genes: G protein-coupled acetylcholine receptor activity (8)
Aspect: molecular function
Evidence codes: IBA biological aspect of ancestor; IDA direct assay

Genes annotated directly (7):
- chrna1 (cholinergic receptor nicotinic alpha 1 subunit): contributes to, IDA PMID:22580045; IBA
- chrna2b (cholinergic receptor nicotinic alpha 2b subunit): contributes to, IBA
- chrna4a: contributes to, IBA
- chrnb1l (cholinergic receptor, nicotinic, beta 1 (muscle) like): contributes to, IDA PMID:22580045
- chrnb4 (cholinergic receptor nicotinic beta 4 subunit): contributes to, IDA PMID:22580045
- chrne (cholinergic receptor, nicotinic, epsilon): contributes to, IDA PMID:22580045
- chrng (cholinergic receptor, nicotinic, gamma): contributes to, IDA PMID:22580045

Further genes annotated to more specific terms (8):
chrm1a chrm2b chrm3a chrm3b chrm4a chrm4b chrm5a chrm5b
